# bisphenol A response pathway

Organism: Homo sapiens
Source: Rat Genome Database Pathway Ontology annotations
Evidence codes: IDA direct assay; TAS traceable author statement

A pathway triggered by exposure to bisphenol A - a synthetic compound used in the production of plastics and certain resins. It mimics estrogen and has negative health effects with the early developmental stages being the more sensitive to its effects. It may be implicated in the etiology of several chronic diseases.

Genes annotated directly (3):
- ESR1 (estrogen receptor 1): IDA PMID:22927406; TAS PMID:24382480
- ESR2 (estrogen receptor 2): IDA PMID:22927406; TAS PMID:24382480
- GPER1 (G protein-coupled estrogen receptor 1): TAS PMID:22927406; TAS PMID:24382480

Identifier: PW:0001511
Parent terms: is a toxin and toxicant response pathway
